# negative regulation of protein K48-linked deubiquitination

Organism: Mus musculus
Source: Gene Ontology annotations
Aspect: biological process
Evidence codes: IBA biological aspect of ancestor; IEA electronic annotation; ISO sequence orthology

Any process that stops, prevents or reduces the frequency, rate or extent of protein K48-linked deubiquitination.

Genes annotated directly (2):
- Park7 (Parkinson disease (autosomal recessive, early onset) 7): involved in, IEA; ISO
- Ubxn1 (UBX domain protein 1): involved in, IBA; IEA; ISO

Identifier: GO:1903094
Synonyms: down regulation of protein K48-linked deubiquitination; down-regulation of protein K48-linked deubiquitination; downregulation of protein K48-linked deubiquitination
Parent terms: is a negative regulation of protein deubiquitination; is a regulation of protein K48-linked deubiquitination
Regulates: negatively regulates protein K48-linked deubiquitination
